Organism: Homo sapiens
Source: miEAA, miRTarBase mature

microRNAs (2):
hsa-miR-15a-5p, hsa-miR-16-5p

microRNA set: OSGEPL1
